GO term: tRNA(Ile)-lysidine synthase activity
Species: Pseudomonas aeruginosa PAO1
Database: Gene Ontology annotations
Description: Catalysis of the reaction: ATP + cytidine(34) in tRNA(Ile2) + L-lysine = AMP + diphosphate + H+ + lysidine(34) in tRNA(Ile2). This modification converts both the codon specificity of tRNA(Ile) from AUG to AUA and its amino acid specificity from methionine to isoleucine.
Identifier: GO:0032267
Synonyms: tRNA(Ile)-2-lysyl-cytidine synthase activity; tRNA(Ile)-lysidine synthetase activity
Parent terms: is a ligase activity, forming carbon-nitrogen bonds; is a catalytic activity, acting on a tRNA
Aspect: molecular function
Evidence codes: IBA biological aspect of ancestor; IEA electronic annotation

Genes annotated directly (1):
- PA3638 (tRNA(Ile)-lysidine synthase): enables, IEA; IBA
